# Tuberculosis

Organism: Homo sapiens
Source: DisGeNET, all sources
Class: Disease or Syndrome

Score 0.3 or more (4):
SLC11A1, TIRAP, HP, CORO1A

Score 0.1 to 0.3 (89):
- ASAP1 (ArfGAP with SH3 domain, ankyrin repeat and PH domain 1)
- HLA-DRB3 (major histocompatibility complex, class II, DR beta 3)
- RGS12 (regulator of G protein signaling 12)
- SLC14A2 (solute carrier family 14 member 2)
- MFN2 (mitofusin 2)
- NAT2 (N-acetyltransferase 2)
- ADA (adenosine deaminase)
- AGRP (agouti related neuropeptide)
- CAMP (cathelicidin antimicrobial peptide)
- CAT (catalase)
- CD14 (CD14 molecule)
- CRP (C-reactive protein)
- CYP2B6 (cytochrome P450 family 2 subfamily B member 6)
- CYP2E1 (cytochrome P450 family 2 subfamily E member 1)
- ELF3 (E74 like ETS transcription factor 3)
- ESAT (esterase activator)
- HLA-DQB1 (major histocompatibility complex, class II, DQ beta 1)
- HLA-DRB1 (major histocompatibility complex, class II, DR beta 1)
- HLA-DRB5 (major histocompatibility complex, class II, DR beta 5)
- HPD (4-hydroxyphenylpyruvate dioxygenase)
- HSPD1 (heat shock protein family D (Hsp60) member 1)
- SP110 (SP110 nuclear body protein)
- IFNA1 (interferon alpha 1)
- IFNA13 (interferon alpha 13)
- IFNG (interferon gamma)
- IFNGR1 (interferon gamma receptor 1)
- IL1A (interleukin 1 alpha)
- IL1B (interleukin 1 beta)
- IL2 (interleukin 2)
- IL2RB (interleukin 2 receptor subunit beta)
- IL4 (interleukin 4)
- IL6 (interleukin 6)
- CXCL8 (C-X-C motif chemokine ligand 8)
- IL10 (interleukin 10)
- IL12B (interleukin 12B)
- IL12RB1 (interleukin 12 receptor subunit beta 1)
- IL17A (interleukin 17A)
- IL18 (interleukin 18)
- INHA (inhibin subunit alpha)
- CXCL10 (C-X-C motif chemokine ligand 10)
- LSAMP (limbic system associated membrane protein)
- MBL2 (mannose binding lectin 2)
- MMP1 (matrix metallopeptidase 1)
- MMP9 (matrix metallopeptidase 9)
- MT1JP (metallothionein 1J, pseudogene)
- NOS2 (nitric oxide synthase 2)
- P2RX7 (purinergic receptor P2X 7)
- P4HB (prolyl 4-hydroxylase subunit beta)
- CFP (complement factor properdin)
- CCL2 (C-C motif chemokine ligand 2)
- CCL5 (C-C motif chemokine ligand 5)
- STAT3 (signal transducer and activator of transcription 3)
- TGFB1 (transforming growth factor beta 1)
- TLR1 (toll like receptor 1)
- TLR2 (toll like receptor 2)
- TLR4 (toll like receptor 4)
- TNF (tumor necrosis factor)
- TOP2A (DNA topoisomerase II alpha)
- TSC1 (TSC complex subunit 1)
- TSC2 (TSC complex subunit 2)
- VDR (vitamin D receptor)
- CCN6 (cellular communication network factor 6)
- SOCS3 (suppressor of cytokine signaling 3)
- ARTN (artemin)
- BCAR1 (BCAR1 scaffold protein, Cas family member)
- NEBL (nebulette)
- SMUG1 (single-strand-selective monofunctional uracil-DNA glycosylase 1)
- C2CD2 (C2 calcium dependent domain containing 2)
- LAMP3 (lysosome associated membrane protein 3)
- AGO2 (argonaute RISC catalytic component 2)
- VSX1 (visual system homeobox 1)
- CD209 (CD209 molecule)
- IL22 (interleukin 22)
- MBL3P (mannose-binding lectin family member 3, pseudogene)
- FOXP3 (forkhead box P3)
- TLR9 (toll like receptor 9)
- RHOF (ras homolog family member F, filopodia associated)
- NCAPG2 (non-SMC condensin II complex subunit G2)
- ZNF630 (zinc finger protein 630)
- NOD2 (nucleotide binding oligomerization domain containing 2)
- DYNC2H1 (dynein cytoplasmic 2 heavy chain 1)
- RNF34 (ring finger protein 34)
- ESX1 (ESX homeobox 1)
- RBM45 (RNA binding motif protein 45)
- TGM6 (transglutaminase 6)
- IRGM (immunity related GTPase M)
- LRRC78P (leucine rich repeat containing 78, pseudogene)
- SLC14A2-AS1 (SLC14A2 antisense RNA 1)
- LINC02211 (long independently transcribed non-coding RNA 2211)

Score below 0.1, mostly text-mined (1161):
CSF2, FCGR1A, MAPK1, WNT3, NR1I2, GNLY, IL23A, INTS4, CISH, CSE1L, CTNND1, GC, HSPA4, IL1RN, IL15, TRBV20OR9-2, TST, CDR3, CD274, NTM, NLRP3, TMX2-CTNND1, CD1B, CD27, MAPK14,
FCGR3A, GSTM1, MAS1, MIF, PTBP1, SPP1, TPPP, CHP1, CLEC4E, HPGDS, PTBP2, IL27, MIR29A, AKT1, ALB, BRCA1, CD9, CCR5, CRK, GEM, HIF1A, HLA-A, HSPE1, IL13, IRF1,
KIR3DL1, MT1E, PDCD1, AIMP2, MARCO, IL32, CD163, GRAP2, EBI3, TLR6, AHSA1, MASP2, TMED2, RNF19A, POLDIP2, IL37, IL17D, HAMP, IL17F, SLCO6A1, NRSN1, CACNA1G-AS1, GSTK1, THEMIS, H3P19,
ACACA, ACTB, ARG1, CYP3A4, FCGR3B, CXCR3, GZMB, HLA-C, HLA-DQA1, HMOX1, IFNB1, IL2RA, MRC1, MYD88, NDUFAB1, ABCB1, PTGS2, SAT1, SFTPD, SOCS1, IL18R1, ABCG2, ISG15, BMS1, SIRT1,
HSPA14, MYDGF, CPAT1, MIR155, SFTPA1, SFTPA2, AHR, BCL2, CD44, CDX2, DEFB1, DEFB4A, DHFR, MTOR, GAPDH, HLA-B, HSPG2, IL5, IL7, IL9, ISG20, ITGAX, LAMP1, RPSA, MC3R,
MCL1, NFKB1, PIK3CG, PPARG, SDHD, TAP1, TYMS, SLCO1B1, PTPN22, TLR8, CMPK1, TOLLIP, IL21, CGAS, BATF2, ALOX5, APRT, CALM1, CALM2, CALM3, KRIT1, CD36, CD40, CD40LG, CD48,
CCR4, CCR6, CORD1, CR1, CTSZ, CYBB, CYP2C9, DHX9, DECR1, SARDH, EGFR, EPHB2, F3, FASN, FOXO3, FPR1, GATA3, GPT, GSTT1, HLA-E, HLCS, ICAM3, IFNAR1, IL7R, CXCR2,
INSRR, KIR2DS1, LAG3, LAMC2, LCN2, LPA, LTA4H, LTB, SH2D1A, LYZ, MFAP1, CXCL9, MT1A, MT-CO2, NTRK1, PC, PIK3CA, PIK3CB, PIK3CD, POMC, MAPK8, S100A6, SRL, CCL3, CCL4,
SMS, TAP2, TNFRSF1A, TNFRSF1B, TXN, TXNRD1, SMARCAD1, VEGFA, VIM, ST11, SQSTM1, ARHGEF2, CCL4L2, ABCB6, KLRG1, CARD8, KLRK1, TBC1D9, SEC14L2, PRDX5, ACAD8, SIT1, IRAK4, TLR7, LARS1,
BTNL2, CLEC7A, CAMKMT, PDCD1LG2, TLR10, CMPK2, IL23R, COPD, STING1, TICAM2, CCL4L1, MIR144, DEFB103A, MIR20B, POTEF, CCR2, DEFB4B, LINC01672, TST1, KLRC4-KLRK1, MTCO2P12, LINC02605, ABCA4, ACR, ADRA1D,
AGER, AGTR2, ALOX15, ANXA5, FASLG, ART1, ASL, ATD, ATP2A2, ATP6AP1, DST, BRCA2, CASP3, CASP8, CASR, CD28, CD86, CD68, CDA, CEBPA, CEBPB, CEL, CHGB, CHIT1, CREB1,
CTLA4, CYP2C19, CYP3A5, CYP7A1, CYP27B1, CYP51A1, ACE, NQO1, DSPP, DTYMK, ELANE, ELK3, EREG, ERF, PTK2B, FCGR2A, FCN2, FOXO1, FLNB, FN1, FTH1, GAST, GLI3, GLUL, NR3C1,
GZMA, HIP1, IRF8, IFI27, IFNA2, IFNGR2, CXCR1, IL12RB2, TNFRSF9, IDO1, IRF7, KIR2DL1, KIR3DL2, KLRC2, LBP, LBR, LEP, LGALS3, LGALS9, MBP, MEN1, MIP, MMP2, MMP3, MMP7,
MPO, MUC1, NCAM1, NOTCH4, NPPA, PDE6B, POLA1, PGM1, SERPINA1, PLA2G2A, PLG, PPID, PRKCD, PRL, PSMB8, PSMD7, PSMD9, RORC, RPL17, SARS1, CCL1, CCL3L1, CCL20, CCL22, SELL,
SFRP1, SLC34A1, SMPD1, SNCA, SPN, STAT1, TAT, TGFBR2, THBD, TIMP1, TRC-GCA24-1, UGT2B7, ZYX, SCG2, HSD17B8, MAFK, EPX, PLA2G10, USO1, TP63, SOCS2, WASF1, FCGR2C, RAB33A, NCR1,
AIM2, IL27RA, SPATA2, HDAC6, PPIF, OPTN, WASF2, RABEPK, LANCL1, KLF2, SLC9A6, NXF1, ZNRD2, CXCL13, DCTN6, LILRB1, HCST, EBNA1BP2, SDS, SLC27A5, PKP3, PHB2, SETX, PMPCA, TBC1D1,
LARS2, MLYCD, SLC17A5, TBX21, SOST, TMED7, CD244, RTEL1, UGT1A1, TRIT1, SARS2, ATG16L1, DEFB103B, KIDINS220, ZNF410, SIGIRR, CEP290, INO80B, PARP9, EBPL, HAVCR2, IL33, MUC16, DBA2, GBP5,
LRRK2, EMB, MDP1, BTLA, CLYBL, LIN9, MT1DP, CLEC4D, ANO9, ARMH1, ASPG, MALAT1, MIRLET7B, MIR140, MIR146A, MIR223, PLF, ARAFP2, MIR582, AFA1, TMED7-TICAM2, MICA, TST2, RPL17-C18orf32, H3P23,
H3P28, SERPINA3, ACP1, ACTG1, ACTG2, ADH4, ADK, ADRB2, AGA, AHCY, ALAD, ALDH2, AKR1B1, ALOX12, ALPI, ALPP, AMBP, ANXA1, ANXA2, APC, APCS, APEH, FAS, AQP4, ARAF,
ARNT, ARSA, ARSB, STS, SERPINC1, ATF3, ATM, ATP12A, ATP4A, BAAT, BACH1, BCL2A1, BCS1L, CXCR5, BST1, KLF5, TSPO, C3, C5AR1, CALR, CASP1, CASP4, CASP9, RUNX1, CCNT1,
CD1A, CD1C, CD3E, CD8A, CD19, CD80, TNFRSF8, TNFSF8, CD38, ENTPD1, CD47, CD53, CD69, CD79A, CDK9, CDKN1B, CES1, CHRM3, TPP1, CCR1, CCR7, CNR2, CPOX, CRYGC, CRYZ,
CTAA1, CTNNB1, CTSG, CTSK, CTSW, CYBA, CYP1A1, CD55, DAP, DARS1, DBP, DES, CFD, SEPTIN1, DLD, DMD, DMRT1, DYNC1H1, DNMT3B, DPAGT1, DPP4, DUSP3, DUSP5, DUT, EDN1,
EDNRB, EEF1A1, EHHADH, MARK2, EMP2, ENO1, ENO2, ENPEP, DMTN, ESD, ESR1, EXTL3, F2, F2R, FANCC, FANCD2, FAT1, FBN2, FCGR2B, FDXR, FGFR3, FHIT, FMO2, FPGS, FUT2,
GAB1, GALE, GALNS, GCNT2, MSTN, GFAP, CBLIF, GK, GLA, GLI2, GLO1, GLS, GNA12, GOT1, UTS2R, GRB2, GRIK1, GRIK3, CXCL2, GSR, GSTP1, GSTZ1, GTF2H1, GUSB, HDAC1,
CFH, HGF, NRG1, HLA-DPA1, HLA-DPB1, HLA-DQB2, HLA-DRA, MR1, HNRNPA1, HPRT1, HPX, HRC, HRES1, HSPA1L, HSPA5, HSP90AA1, TNC, IAPP, IARS1, ICAM1, ICAM4, IFI16, IFNA17, IFNAR2, IGHA1,
IGHE, IGHG3, IL1R1, IL3RA, IL4R, IL5RA, IL6R, IL10RA, IL12A, IMPDH2, IRAK1, IRF3, IRF5, IRF6, ITGA1, ITPA, JAK2, CD82, KCNMA1, KIR2DL2, KIR2DL3, KLK1, KLRB1, LAMB3, LCN1,
LDHC, LIPE, LNPEP, LRP1, LTA, CYP4F3, CD180, LY75, MARS1, MATN3, ADAM11, MEFV, MICB, MMP8, MMP10, MMP13, MMP14, MNAT1, MOG, MPG, ABCC1, MTR, MSR1, MSX2, MUC2,
MUC5AC, MMUT, NCF2, NDUFS3, NDUFS4, NEDD4, NFE2L2, NFKBIA, NFKBIL1, NHS, PNP, SLC11A2, NT5E, OAS1, OAS3, OPRM1, SERPINE1, PRKN, PAWR, PCNA, CDK16, PDE8A, PENK, PFKM, SLC25A3,
SERPINB6, SERPINB9, PIP, PLAUR, PMP22, PNN, PPBP, PPIA, PPM1A, PPP1R1A, PPP2CA, PRF1, PRKAA1, PRKAA2, PRKAB1, PRKACG, PRKCA, PRKCB, PROC, MASP1, HTRA1, PRTN3, PSEN1, PSMB9, PSME1,
PTGER2, PTPN6, PTPRA, PTPRB, PTPRC, RAB27A, MOK, RAF1, PLAAT4, RASA1, RBP4, PRPH2, REL, RELA, RENBP, BRD2, RORA, RPGR, RPE65, RPS4X, RPS7, RPS12, SALL1, CCL8, CCL15,
CCL19, CXCL11, XCL1, SDC1, SEC14L1, SETMAR, SRSF1, SRSF3, SLAMF1, SLC2A1, SLC2A3, SLC6A3, SLC10A1, SLC22A4, SLC22A5, SLN, SMPD2, SIGLEC1, SNRNP70, SPTAN1, STAT4, SYK, MAP3K7, TBCA, HNF1B,
TCOF1, PRDX2, TEK, TERC, TERT, TF, TFPI, TGFA, TGFBR1, THBS4, TIMP2, TNNI3, TP53, TPI1, NR2C2, HSP90B1, TRAF6, TUB, TWIST1, TYK2, UBE3A, UGT1A, UMOD, UMPS, UPP1,
VDAC1, WNT5A, RNF112, ZNF208, IL1R2, CXCR4, ALDH5A1, BAG6, LAP, ARHGEF5, NR4A3, CSRP3, SLC7A5, KDM5D, H4C9, H4C1, H4C4, H4C6, H4C12, H4C11, H4C3, H4C8, H4C2, H4C5, H4C13,
H4C14, SRPX, ULK1, CAVIN2, NSMAF, FCN3, SCARF1, TNFSF11, HSD17B6, OASL, ABCB11, BECN1, MBTPS1, URI1, RIPK1, TNFSF13, ADAM9, RIPK2, TNFRSF18, SUCLA2, NRP2, NRP1, GMPS, CFLAR, KAT2B,
CDK5R1, ALDH1A2, TIMELESS, MBD2, SELENBP1, MAP3K14, USP6, NMI, LPAR2, HACD1, XPR1, NOG, S1PR2, CD83, KLF4, PPIG, NHERF1, ADIPOQ, TMPRSS11D, TJP2, FHL5, ADAMTS4, ADAMTS3, RGS6, ZNF592,
SOCS5, GAB2, TLK1, SMG7, MAFB, MVP, FGFBP1, BCL2L10, BCL2L11, CHAF1A, IL18BP, TSPAN32, LILRB2, CTPP, CLEC4M, TRIM22, SPAG11B, IFITM3, CAP1, MYBBP1A, CIB1, BATF, ANP32B, PROCR, SORBS1,
RBCK1, TRIM16, KHDRBS1, TNFSF13B, NRG3, HPSE, SMR3B, FASTK, HACL2, IL24, TMSB15A, RIPK3, DUSP14, KIF3A, PTP4A3, FSTL1, WDHD1, IRAK3, AKAP13, DCTN3, KLHL2, ACOT7, CILK1, SIRT2, NT5C2,
SPEN, SMG1, METAP1, SYNM, DICER1, BRD4, CABIN1, RBFOX2, PADI4, RIGI, KLHDC2, AMACR, NUP62, LY96, IL17RA, NOCT, PART1, CHMP2B, MOXD1, PRPF31, PHGDH, VPS33B, HAVCR1, RNU6-6P, ATP2C1,
FOXP1, B3GAT1, IL17B, C5AR2, TOR1B, SGSM3, IGHV3-75, SETD2, TBK1, ICOS, HILPDA, SLC40A1, KLK12, DUOX2, NOX4, IL20, IL21R, GEMIN4, TRAT1, DCTN4, NT5C3A, KLRF1, MAGEC2, NCKIPSD, SIRT6,
CYRIB, GDE1, ADAM22, DUOX1, MOV10L1, MARCHF5, TMED9, AHI1, RHBDL2, OXSM, DARS2, VPS13D, TENT5A, RAB20, PRPF40A, INTS13, IFT122, IL26, EMC3, PBK, GABRQ, CMAS, NKRF, CFC1, CTNNBL1,
IRGC, RETN, MAP3K7CL, MCCC1, PLAAT1, SMURF1, NLN, ARID1B, SEMA6A, TRMT5, SPG16, CTDSP1, NLRC4, UBL5, ERVK-6, RBKS, LRRC4, SLC39A8, CARD9, SEMA4A, ROBO3, SIL1, ATG3, MARCHF7, CDK15,
VPS33A, MARCKSL1, COLEC11, VKORC1, FTO, ZXDC, PAGR1, SLC52A2, VTCN1, SUGCT, AGBL2, HDAC11, STN1, ASRGL1, ACSBG2, SESN2, ATG10, FGFBP2, ADGRV1, MAGT1, CHCHD6, CARD11, ZNF469, RNASE7, TRIM63,
CBR4, ATAD1, ATG4C, SCAR3, TRIM4, NLRP12, MTG1, NAF1, CLEC6A, FOXP2, SFXN1, OPN4, TGS1, PRRT2, SLC2A13, MIR155HG, MRGPRF, CYP2R1, H4C16, DRAM2, PACRG, UPRT, DEFB104A, HSPE1P1, PWAR1,
LYPD4, C1orf52, PYHIN1, CLEC4C, MLKL, NLRC3, CRYGEP, NLRP11, CCNY, TBATA, RNASEH1, RICTOR, H2BC1, SEC14L3, BMP6P1, IFNL3, OR10A4, CLEC9A, CHAMP1, MIF-AS1, TMSB15B, HSR, TSLIG1, COL6A4P1, ACTBL2,
CCL15-CCL14, HCN1, IL31, KMT5A, RTL1, SMIM10L2A, MIR125A, MIR132, MIR141, MIR142, MIR148A, MIR150, MIR17, MIR18A, MIR199B, MIR21, MIR23A, MIR27A, MIR30B, MIR30C1, MIR30C2, MIR31, MIR32, MIR33A, MIR93,
MIR96, POTEKP, MIR337, MIR376C, MIR196B, MIR381, MIR423, MIR424, DEFB104B, H4C15, HNP1, MIR486-1, POTEM, TMEM72, SMIM10L2B, MT1XP1, SPAG11A, SNORD104, MIR579, MORN2, SIGLEC14, KIR2DS2, PCED1B-AS1, TIMM23, H3C9P,
MIR1178, LY75-CD302, ERVK-9, ERVK-11, SCAT1, MYMX, LOC102723407, LOC102724971, ERVK-19, GSTT1-AS1, ERVK-32

UMLS: C0041296
